developmental and epileptic encephalopathy, 60
Homo sapiens, GenCC gene-disease validity submissions

Identifier: MONDO:0033369

Genes (1):
- CNPY3 (canopy FGF signaling regulator 3): limited (autosomal recessive, Ambry Genetics); limited (unknown, Labcorp Genetics (formerly Invitae)) PMID:29394991; strong (autosomal recessive, G2P) PMID:29394991
